GABA receptor binding
Drosophila melanogaster, Gene Ontology annotations

Binding to a gamma-aminobutyric acid (GABA, 4-aminobutyrate) receptor.

Identifier: GO:0050811
Synonyms: 4-aminobutanoate receptor binding; 4-aminobutyrate receptor binding; gamma-aminobutyric acid receptor binding
Parent terms: is a signaling receptor binding
Aspect: molecular function
Evidence codes: IBA biological aspect of ancestor; IPI physical interaction

Genes annotated directly (3):
- Atg8a (Autophagy-related 8a): enables, IBA
- Atg8b (Autophagy-related 8b): enables, IBA
- wake (wide awake): enables, IPI with Rdl PMID:24631345
